Organism: Rattus norvegicus
Source: Rat Genome Database Pathway Ontology annotations
Evidence codes: ISO sequence orthology

Genes annotated directly: ISO from SMPDB (10):
- Abcd1 (ATP binding cassette subfamily D member 1)
- Abcd2 (ATP binding cassette subfamily D member 2)
- Acsl1 (acyl-CoA synthetase long-chain family member 1)
- Cpt2 (carnitine palmitoyltransferase 2)
- Crat (carnitine O-acetyltransferase)
- Crot (carnitine O-octanoyltransferase)
- Pex11g (peroxisomal biogenesis factor 11 gamma)
- Pex13 (peroxisomal biogenesis factor 13)
- Pex14 (peroxisomal biogenesis factor 14)
- Slc25a20 (solute carrier family 25 member 20)

Pathway: carnitine-acylcarnitine translocase deficiency
A rare autosomal recessive condition resulting from alteration in long-fatty acid oxidation and due to defects in the SLC25A20 gene.
Identifier: PW:0002506
Parent terms: is a inborn error of lipid metabolism pathway
